# ST segment depression

Organism: Homo sapiens
Source: Human Phenotype Ontology gene annotations

An electrocardiographic anomaly in which the ST segment is observed to be located inferior to the isoelectric line.

Genes with this phenotype in their diseases (13):
- ACTC1 (actin alpha cardiac muscle 1): Atrial septal defect, ostium secundum type (ORPHA:99103, occasional)
- CITED2 (Cbp/p300 interacting transactivator with ED-rich tail 2): Atrial septal defect, ostium secundum type (ORPHA:99103, occasional)
- CLCNKB (chloride voltage-gated channel Kb): Gitelman syndrome (ORPHA:358, very rare)
- GATA4 (GATA binding protein 4): Atrial septal defect, ostium secundum type (ORPHA:99103, occasional)
- GATA6 (GATA binding protein 6): Atrial septal defect, ostium secundum type (ORPHA:99103, occasional)
- MYH6 (myosin heavy chain 6): Atrial septal defect, ostium secundum type (ORPHA:99103, occasional)
- NKX2-5 (NK2 homeobox 5): Atrial septal defect, ostium secundum type (ORPHA:99103, occasional)
- PRKAG2 (protein kinase AMP-activated non-catalytic subunit gamma 2): lethal congenital glycogen storage disease of heart (OMIM:261740, 1/5)
- RYR1 (ryanodine receptor 1): Exercise-induced malignant hyperthermia (ORPHA:466650, occasional)
- SLC12A3 (solute carrier family 12 member 3): Gitelman syndrome (ORPHA:358, very rare)
- TBX20 (T-box transcription factor 20): Atrial septal defect, ostium secundum type (ORPHA:99103, occasional)
- TLL1 (tolloid like 1): Atrial septal defect, ostium secundum type (ORPHA:99103, occasional)
- TNNC1 (troponin C1, slow skeletal and cardiac type): hypertrophic cardiomyopathy 13 (OMIM:613243)

Identifier: HP:0012250
Parent terms: is a Abnormal ST segment
